GO term: aortic valve morphogenesis
Species: Danio rerio
Database: Gene Ontology annotations
Description: The process in which the structure of the aortic valve is generated and organized.
Identifier: GO:0003180
Parent terms: is a heart valve morphogenesis; part of aortic valve development
Aspect: biological process
Evidence codes: IMP mutant phenotype

Genes annotated directly (1):
- piezo2a (piezo-type mechanosensitive ion channel component 2a): acts upstream of or within, IMP PMID:32251670
